regulation of cell diameter (GO:0060305)
Drosophila melanogaster, FlyEnrichr library GO Biological Process GeneRIF Predicted zscore

Set type: genes predicted for the term from their co-expression with genes already linked to it

Genes (103):
pzg, sdk, PlexB, Cep135, ara, mav, Gli, Ptp10D, mirr, CtBP, en, Delta, sn, numb, robo2, sas, fng, noc, sinu, exd, Fas3, Inx2, Wnt5, Cirl, gukh,
trn, psq, kkv, 18w, Psi, Tollo, rn, Dad, glo, knk, Rm62, Lac, ec, vg, dx, CBP, fra, eyg, hh, brk, Cad99C, esn, ft, Cad96Ca, Nrg,
ck, ed, tkv, fj, Egfr, Nrx-IV, rols, Ser, tld, mth, br, fz2, bowl, salr, Toll-7, Act5C, Dll, Doc2, ab, Inx3, ds, vari, fz, ci, jing,
sano, sstn, pod1, tgo, uif, shg, dlp, heph, N, Sema2b, crb, tara, wg, pk, Cbp80, grh, bou, nkd, drl, grn, shf, ihog, rump, hbs, Dlish,
salm, ogre, emc
